Organism: Homo sapiens
Source: Harmonizome dataset Rummagene Transcription Factor Associations 2026
Set type: transcription factor
Association: gene-transcription factor associations from automated text-mining of biomedical literature
Measurement: association by text-mining

Genes (49):
ALAS1 ARID2 BCAT1 CHAF1B CHCHD6 CHGB CP CPLX1 DEK DNAJC5 DNM1 EEF1A2 GLIS3 GSS HAGH MAL2 MEST NPTX1 NRXN3 OSBPL6 PAK1 PLTP POLB PORCN RALYL
RBP4 RPS6 SASH1 SLC17A7 SNAP91 SYP TMEM35A VAPB YAP1 ZC3HAV1 ZCCHC17 ZFHX4 ZFP36L1 ZFP36L2 ZHX3 ZMYM4 ZNF148 ZNF184 ZNF24 ZNF264 ZNF268 ZNF358 ZNF444 ZNHIT3

Gene list: PMC12198892-pi-2025-0101-Supplementary-Material.pdf-41-ZBTB20_ZBTB20
Study: PMC12198892
